Set: GILTERITINIB
Species: Homo sapiens
Database: Enrichr library DGIdb Drug Targets 2024
Set type: protein targets of a drug or compound
Resource: https://dgidb.org/

Genes (11):
ALK, AXL, BRAF, CBL, EML4, FLT3, IDH2, JAK1, JAK2, JAK3, NRAS
